Organism: Macaca mulatta
Source: Gene Ontology annotations
Aspect: biological process
Evidence codes: IBA biological aspect of ancestor

Genes annotated directly (1):
- SYNC: involved in, IBA

Further genes annotated to more specific terms (79):
KRT82, KRT73, CSNK1A1, KRT27, LOC706063, MTM1, INA, ATF2, KRT80, PKP1, KRT28, LOC706390, DNAJB6, KRT84, KRT18, KRT25, DSP, BBLN, BFSP2, KRT3, F7GUQ6, DES, KRT74, PLEC, KRT2,
LOC100424162, NEFH, KRT19, AGFG2, KRT79, SOD1, KRT86, KRT39, KRT85, ATP8A2, KRT33A, AGFG1, KRT37, KRT35, KRT13, NEFL, A0A5F7ZC49, KRT10, DST, LOC705939, GFAP, KRT16, KRT1, A0A5F7ZHW8, KRT7,
KRT4, BFSP1, KRT12, KRT71, PKP2, MACF1, KRT26, KRT75, LOC718942, KRT9, KRT40, KRT24, TCHH, PPL, KRT32, LOC706173, KRT78, EVPL, SYNM, KRT23, LOC718983, KRT36, VIM, SACK1H, KRT20,
KRT76, NEFM, PRPH, LOC697511

GO term: intermediate filament-based process
Any cellular process that depends upon or alters the intermediate filament cytoskeleton, that part of the cytoskeleton comprising intermediate filaments and their associated proteins.
Identifier: GO:0045103
Parent terms: is a cellular process
Child terms with annotated genes: intermediate filament cytoskeleton organization (79)
